Set: Pityriasis lichenoides
Species: Homo sapiens
Database: Enrichr library Rare Diseases AutoRIF ARCHS4 Predictions
Set type: genes associated with a disease
Resource: https://amp.pharm.mssm.edu/geneshot/

Genes (200):
ARPC1B CSF1R ADAM8 AKNA NCKAP1L GRK2 EVI2B NBEAL2 LRRC25 STXBP2 PLEKHO1 SELPLG DOCK8 ITGAM DENND1C UNC13D CCR1 MX2 NLRC5 NADK PILRA JAK3 CCR5 RNF166 IRF9
BCL3 PLEKHO2 EHBP1L1 IRF5 EHD1 TAP1 PLCB2 STX11 CYTH4 ARHGEF1 ARHGAP25 DOK2 AP5B1 GRN NCF2 SIPA1 IL10RA OGFR ITGAL NINJ1 TFEB SPI1 PPM1M GNAI2 TNIP1
NFKB2 HLA-C SLC12A9 TBXAS1 C5AR1 APBB1IP VSIR IL4R UNC93B1 OSCAR CSF2RB CORO1A LRCH4 WIPF1 ARHGAP4 PIK3AP1 FGR DEF6 NOD2 LYN CTSZ SUN2 PRKCD APOBR ALOX5
CORO7 HLA-B TNFRSF1B SHKBP1 LILRB3 IL16 MPEG1 PARVG DOCK2 LILRB1 RASAL3 MYO9B HLA-A LCP1 MGAT1 NFAM1 ARAP1 GPSM3 VASP DPEP2 TEP1 FGD2 NCF1C CYBA LGALS9
PSD4 HLA-E EFHD2 ARHGAP30 ABCA7 LAPTM5 TCIRG1 MYO1G RUNX3 CSK ITGAX SLC15A3 ARHGAP27 RASSF5 LITAF SMAP2 SLC43A2 RAC2 SECTM1 NCF4 EMILIN2 LCP2 TAGAP CCDC88B VAV1
TYROBP DOK3 TMEM127 PTPRC TMC6 LILRA6 SQOR GBP2 ADGRE5 SASH3 TLR2 TGFB1 PPP1R18 RELT ELF4 SIRPA CD4 HCK CYTH1 TYK2 SBNO2 IL17RA WAS RELB ADA2
CD53 ADCY7 THEMIS2 IKZF1 CDC42SE1 SIGLEC9 NCF1 PTAFR IL6R ARHGAP45 TYMP MOB3A CTSS NCF1B TLR8 TBC1D10C PIK3CD LSP1 LILRB2 PARP10 ADGRE2 SH3BP1 RIN3 CD3E PTPN6
MAN2B1 MYO1F FMNL1 HCLS1 RAPGEF1 TMC8 PSTPIP1 STAT6 ABTB1 RASGRP2 KLF13 FGD3 FERMT3 RHOG AOAH ARRB2 TNFRSF14 IRF1 ARHGAP9 PIK3R5 HK3 MYD88 RPS6KA1 GRK6 GMIP
